Organism: Rattus norvegicus
Source: miEAA, miRTarBase mature

microRNAs (1):
- rno-miR-1-3p

microRNA set: Anxa5
